Phenotype: decreased circulating corticosterone level
Species: Mus musculus
Database: Mouse Genome Informatics, Mammalian Phenotype annotations of single-gene genotypes
Description: less than the normal blood amount of an adrenocortical steroid that induces glycogen deposition and regulates sodium conservation and potassium secretion
Identifier: MP:0002665
Synonyms: hypocorticosteronaemia; hypocorticosteronemia; reduced circulating corticosterone level
Parent terms: is a decreased circulating glucocorticoid level; is a abnormal circulating corticosterone level

Genes whose perturbation gives this phenotype (41):
- Acd (adrenocortical dysplasia): Acd<acd>/Acd<acd> PMID:8014601
- Armc5 (armadillo repeat containing 5): Armc5<tm1Stra>/Armc5<+> PMID:28911199
- Avpr1b (arginine vasopressin receptor 1B): Avpr1b<tm1Gzt>/Avpr1b<tm1Gzt> PMID:14722621
- Clock (clock circadian regulator): Clock<m1Jt>/Clock<m1Jt> PMID:15845877
- Crebrf (CREB3 regulatory factor): Crebrf<Gt(YHD319)Byg>/Crebrf<Gt(YHD319)Byg> PMID:23071095
- Crh (corticotropin releasing hormone): Crh<tm1Maj>/Crh<tm1Maj> PMID:15033910; Crh<tm2.2Maj>/Crh<tm2.2Maj> PMID:27595593
- Crhr1 (corticotropin releasing hormone receptor 1): Crhr1<tm2Jde>/Crhr1<tm2Jde> PMID:22886732; Crhr1<tm2.3Jde>/Crhr1<tm2.3Jde> PMID:22886732
- Crtc2 (CREB regulated transcription coactivator 2): Crtc2<tm1.1Khk>/Crtc2<tm1.1Khk> PMID:19583954
- Cyp11a1 (cytochrome P450, family 11, subfamily a, polypeptide 1): Cyp11a1<tm1Bcc>/Cyp11a1<tm1Bcc> PMID:12145347; Cyp11a1<tm2Bcc>/Cyp11a1<tm2Bcc> PMID:18174359
- Cyp11b1 (cytochrome P450, family 11, subfamily b, polypeptide 1): Cyp11b1<tm1Chjk>/Cyp11b1<tm1Chjk> PMID:19029289
- Fkbp5 (FK506 binding protein 5): Fkbp5<tm1Dvds>/Fkbp5<tm1Dvds> PMID:21935478
- Gramd1b (GRAM domain containing 1B): Gramd1b<em1Pton>/Gramd1b<em1Pton> PMID:30220461
- Gramd1c (GRAM domain containing 1C): Gramd1c<tm1a(KOMP)Wtsi>/Gramd1c<tm1a(KOMP)Wtsi> PMID:38694206
- Gt(ROSA)26Sor (gene trap ROSA 26, Philippe Soriano): Gt(ROSA)26Sor<tm8(RNAi:Crhr1)Rkuhn>/Gt(ROSA)26Sor<+> PMID:18518923
- H6pd (hexose-6-phosphate dehydrogenase (glucose 1-dehydrogenase)): H6pd<tm1Pmst>/H6pd<tm1Pmst> PMID:16356929
- Hmgn1 (high mobility group nucleosomal binding domain 1): Hmgn1<tm1Mbus>/Hmgn1<tm1Mbus> PMID:23620591
- Hmgn3 (high mobility group nucleosomal binding domain 3): Hmgn3<tm1.2Mbus>/Hmgn3<tm1.2Mbus> PMID:23620591
- Hsd11b1 (hydroxysteroid 11-beta dehydrogenase 1): Hsd11b1<tm1.1Ggla>/Hsd11b1<tm1.1Ggla> PMID:22555437
- Ifitm1 (interferon induced transmembrane protein 1): Ifitm1<tm1.1Ieg>/Ifitm1<tm1.1Ieg> PMID:23115618
- Il1b (interleukin 1 beta): Il1b<tm1Yiw>/Il1b<tm1Yiw> PMID:9565638
- Ldlr (low density lipoprotein receptor): Ldlr<tm1Her>/Ldlr<tm1Her> PMID:16368783
- Lipc (lipase C, hepatic type): Lipc<tm1Unc>/Lipc<tm1Unc> PMID:16368783
- Mc2r (melanocortin 2 receptor): Mc2r<tm1Dchi>/Mc2r<tm1Dchi> PMID:17989225
- Mpzl3 (myelin protein zero-like 3): Mpzl3<tm1Tacz>/Mpzl3<tm1Tacz> PMID:23715724
- Mrap (melanocortin 2 receptor accessory protein): Mrap<tm1.2Geno>/Mrap<tm1.2Geno> PMID:29879378
- Ndufa1 (NADH:ubiquinone oxidoreductase subunit A1): Ndufa1<tm1.1Nay>/Y PMID:28506826
- Nmu (neuromedin U): Nmu<tm1Mko>/Nmu<tm1Mko> PMID:15448684
- Nnt (nicotinamide nucleotide transhydrogenase): Nnt<C57BL/6J>/Nnt<C57BL/6J> PMID:22634753
- Npy2r (neuropeptide Y receptor Y2): Npy2r<tm1.1Hhz>/Npy2r<tm1.1Hhz> PMID:12453895
- Nr3c1 (nuclear receptor subfamily 3, group C, member 1): Nr3c1<tm1Dage>/Nr3c1<tm1Dage> PMID:19017639; Nr3c1<tm1Dage>/Nr3c1<+> PMID:19017639
- Ntrk2 (neurotrophic tyrosine kinase, receptor, type 2): Ntrk2<tm1Rohr>/Ntrk2<+> PMID:22232675
- Pomc (pro-opiomelanocortin-alpha): Pomc<tm2Ute>/Pomc<tm2Ute> PMID:10470087; Pomc<tm1Sora>/Pomc<tm1Sora> PMID:15070780; Pomc<tm1Sora>/Pomc<+> PMID:15070780; 2 more
- Prlhr (prolactin releasing hormone receptor): Prlhr<tm1Map>/Prlhr<tm1Map> PMID:16299503
- Selenom (selenoprotein M): Selenom<tm1(KOMP)Vlcg>/Selenom<tm1(KOMP)Vlcg> PMID:23880772
- Slc23a2 (solute carrier family 23 (nucleobase transporters), member 2): Slc23a2<tm1Nbm>/Slc23a2<tm1Nbm> PMID:12897061
- Star (steroidogenic acute regulatory protein): Star<tm1Klp>/Star<tm1Klp> PMID:9326645
- Tacr1 (tachykinin receptor 1): Tacr1<tm1Rhn>/Tacr1<tm1Rhn> PMID:11172050
- Tbx19 (T-box 19): Tbx19<tm1Jdr>/Tbx19<tm1Jdr> PMID:12651892
- Tlr2 (toll-like receptor 2): Tlr2<tm1Kir>/Tlr2<tm1Kir> PMID:15546996
- Tsc22d3 (TSC22 domain family, member 3): Tsc22d3<tm1.2Hum>/Y PMID:22556341
- Zscan10 (zinc finger and SCAN domain containing 10): Zscan10<Gt(285B6)1.1Cmhd>/Zscan10<Gt(285B6)1.1Cmhd> PMID:25111779
